Organism: Gallus gallus
Source: Gene Ontology annotations
Aspect: biological process
Evidence codes: IBA biological aspect of ancestor; IEA electronic annotation; ISS sequence or structural similarity

Genes annotated directly (2):
- CTTN (cortactin): involved in, IEA; ISS
- MYO6 (myosin VI): involved in, ISS

Genes annotated directly: involved in, IEA (131):
- A0A8V0YC00
- A0A8V0YL44
- AP1B1 (adaptor related protein complex 1 beta 1 subunit)
- AP1G1 (adaptor related protein complex 1 gamma 1 subunit)
- AP1M1 (adaptor related protein complex 1 mu 1 subunit)
- AP1S2 (adaptor related protein complex 1 sigma 2 subunit)
- AP1S3 (adaptor related protein complex 1 sigma 3 subunit)
- AP2A2 (adaptor related protein complex 2 alpha 2 subunit)
- AP2B1 (adaptor related protein complex 2 beta 1 subunit)
- AP2M1 (adaptor related protein complex 2 mu 1 subunit)
- AP2S1 (adaptor related protein complex 2 sigma 1 subunit)
- AP3B1 (adaptor related protein complex 3 beta 1 subunit)
- AP3B2 (adaptor related protein complex 3 beta 2 subunit)
- AP3D1 (adaptor related protein complex 3 delta 1 subunit)
- AP3M1 (adaptor related protein complex 3 mu 1 subunit)
- AP3M2 (adaptor related protein complex 3 mu 2 subunit)
- AP3S1 (adaptor related protein complex 3 sigma 1 subunit)
- AP3S2 (adaptor related protein complex 3 sigma 2 subunit)
- AP4B1 (adaptor related protein complex 4 beta 1 subunit)
- AP4E1 (adaptor related protein complex 4 epsilon 1 subunit)
- AP4M1 (adaptor-related protein complex 4, mu 1 subunit)
- AP4S1 (adaptor related protein complex 4 sigma 1 subunit)
- AP5M1 (adaptor related protein complex 5 mu 1 subunit)
- APPBP2 (amyloid beta precursor protein binding protein 2)
- BCAP29 (B-cell receptor associated protein 29)
- BLOC1S2 (biogenesis of lysosomal organelles complex 1 subunit 2)
- C17orf75 (C17orf75 homolog)
- CD74 (CD74 molecule)
- CHM (CHM, Rab escort protein 1)
- CLTA (clathrin light chain A)
- CLTB (clathrin light chain B)
- CLTC (clathrin heavy chain)
- CLTCL1 (clathrin, heavy chain-like 1)
- COG3 (component of oligomeric golgi complex 3)
- COG7 (component of oligomeric golgi complex 7)
- COPA (coatomer protein complex subunit alpha)
- COPB1 (coatomer protein complex subunit beta 1)
- COPB2 (coatomer protein complex subunit beta 2)
- COPG1 (coatomer protein complex subunit gamma 1)
- COPG2 (coatomer protein complex subunit gamma 2)
- CSE1L (chromosome segregation 1 like)
- EXOC6 (exocyst complex component 6)
- EXOC6B (exocyst complex component 6B)
- EXPH5 (exophilin 5)
- GGA1 (golgi associated, gamma adaptin ear containing, ARF binding protein 1)
- GGA2 (golgi associated, gamma adaptin ear containing, ARF binding protein 2)
- GGA3 (golgi associated, gamma adaptin ear containing, ARF binding protein 3)
- IFT27
- IPO11 (importin 11)
- IPO13 (importin 13)
- IPO7 (importin 7)
- IPO8 (importin 8)
- IPO9 (importin 9)
- KPNB1 (karyopherin subunit beta 1)
- LAPTM5 (lysosomal protein transmembrane 5)
- LOC101748987 (FCH domain only protein 1-like)
- LOC107050649 (AP-1 complex subunit sigma-1A-like)
- LOC112529982 (syntaxin-4-like)
- MLPH (melanophilin)
- MPDZ (multiple PDZ domain protein)
- MYRIP (myosin VIIA and Rab interacting protein)
- NAPA (NSF attachment protein alpha)
- NGFR (nerve growth factor receptor)
- NSF (N-ethylmaleimide sensitive factor, vesicle fusing ATPase)
- NUP214 (nucleoporin 214)
- PDCD6 (programmed cell death 6)
- RAB3A (RAB3A, member RAS oncogene family)
- RAB3B (RAB3B, member RAS oncogene family)
- RAB3C (RAB3C, member RAS oncogene family)
- RAMP3 (receptor activity modifying protein 3)
- RBM44 (RNA binding motif protein 44)
- RIMS1 (regulating synaptic membrane exocytosis 1)
- RIMS2 (regulating synaptic membrane exocytosis 2)
- RPH3A (rabphilin 3A)
- RPH3AL (rabphilin 3A-like (without C2 domains))
- SAR1A (secretion associated Ras related GTPase 1A)
- SAR1B (secretion associated Ras related GTPase 1B)
- SCG5 (secretogranin V)
- SEC23A (Sec23 homolog A, coat complex II component)
- SEC23B (Sec23 homolog B, coat complex II component)
- SEC24A (SEC24 homolog A, COPII coat complex component)
- SEC24B (SEC24 homolog B, COPII coat complex component)
- SEC24C (SEC24 homolog C, COPII coat complex component)
- SEC24D (SEC24 homolog D, COPII coat complex component)
- SEC61B (Sec61 translocon beta subunit)
- SEC61G (Sec61 translocon gamma subunit)
- SELENOS (selenoprotein S)
- SGIP1 (SH3 domain GRB2 like endophilin interacting protein 1)
- SLU7 (SLU7 homolog, splicing factor)
- SNX1 (sorting nexin 1)
- SNX10 (sorting nexin 10)
- SNX11 (sorting nexin 11)
- SNX13 (sorting nexin 13)
- SNX2 (sorting nexin 2)
- SNX27 (sorting nexin family member 27)
- SNX32 (sorting nexin 32)
- SNX33 (sorting nexin 33)
- SNX5 (sorting nexin 5)
- SNX9 (sorting nexin 9)
- SRPRA (SRP receptor alpha subunit)
- STON1 (stonin 1)
- STON2 (stonin 2)
- STX18 (syntaxin 18)
- STX2 (syntaxin 2)
- STX7 (syntaxin 7)
- SYTL1 (synaptotagmin like 1)
- SYTL2 (synaptotagmin like 2)
- SYTL2L (synaptotagmin like 2 like)
- SYTL3 (synaptotagmin like 3)
- SYTL4 (synaptotagmin like 4)
- SYTL5 (synaptotagmin like 5)
- TGFBRAP1 (transforming growth factor beta receptor associated protein 1)
- TNPO1 (transportin 1)
- TOMM20 (translocase of outer mitochondrial membrane 20)
- TOMM22 (translocase of outer mitochondrial membrane 22)
- TPR (translocated promoter region, nuclear basket protein)
- USO1
- VPS11 (VPS11 core subunit of CORVET and HOPS complexes)
- VPS16 (VPS16 core subunit of CORVET and HOPS complexes)
- VPS18 (VPS18 core subunit of CORVET and HOPS complexes)
- VPS26B (VPS26, retromer complex component B)
- VPS39 (VPS39 subunit of HOPS complex)
- VPS41 (VPS41 subunit of HOPS complex)
- VTI1A
- VTI1B
- WDR11 (WD repeat domain 11)
- XPO1 (exportin 1)
- XPO5 (exportin 5)
- XPO6 (exportin 6)
- XPO7 (exportin 7)
- XPOT (exportin for tRNA)

Genes annotated directly: involved in, IBA (43):
ARF1 ARF3 ARF4 ARF5 ARF6 ARFIP1 ARFIP2 ARL11 ARL14 ARL4A ARL4C ARL5A ARL5B ASPSCR1 DNAJC27 PICK1 RAB14 RAB18 RAB19 RAB20 RAB21 RAB23 RAB32 RAB43 RAB5B
RAB5C RAB6A RAB7L1 RABL3 SCFD1 SCFD2 STX11 STX17 STXBP1 TMED11 TMED3 TMED6 TMED7 TRIM23 TSNARE1 VPS33A VPS33B VPS45

Genes annotated directly: involved in, IBA; IEA (8):
TMED2, WLS, SNX8, UNC93B1, TMED10, KIF13A, FAM91A1, TBC1D13

Genes annotated directly: involved in, IEA; IBA (11):
COPZ1, DSCR3, NAPB, NAPG, RIC1, STX10, STX16, STX19, STX1A, STX3, VPS26A

Further genes annotated to more specific terms (144):
A0A8V0YYD2, A0A8V1A9M9, AKIRIN2, APPL2, ATF2, BLOC1S6, C2CD5, CALR, CHP1, CLU, DLG2, DNAJC15, DNLZ, E2F3, EIF4ENIF1, FAM53A, FAM53B, GCC2, GNPTAB, GPN1, GRIP1, GRIP2, GRPEL2, HEATR3, HGS,
HIKESHI, HSPA4, HSPA5, HSPA8, HSPB1, IGF2R, IPO4, IPO5, KPNA1, KPNA2, KPNA3, KPNA4, KPNA5, KPNA6, KPNA7, LAMP2, LOC101748577, LOC107049500, LOC121108872, LOC776067, LONP2, LRRC7, M6PR, MAP1A, MON1A,
MTCH1, NBR1, NEDD4, NETO1, NOTCH1, NSG1, NUP107, NUP133, NUP153, NUP155, NUP160, NUP188, NUP35, NUP50, NUP62CL, NUP85, NUP88, NUP93, NUP98, NUTF2, PEX1, PEX10, PEX12, PEX13, PEX14,
PEX16, PEX2, PEX26, PEX5, PEX5L, PEX6, PEX7, PHB2, PIK3R4, PKD1, POM121C, PRICKLE1, PTPN23, PTTG1IP, PTTG1IP2, RAB11A, RAB7A, RAB8B, RAN, RANBP3, RANBP3L, RFTN1, RILPL1, RILPL2, ROMO1,
SAMM50, SCARB2, SCRIB, SEC61A1, SEC61A2, SEC62, SEC63, SFN, SNF8, SNUPN, SNX16, SORL1, SPAG17, SPRN, SQSTM1, SRP54, STAM, STAT3, STK4, STRADA, STRADB, TERT, TIMM17B, TIMM21, TIMM23,
TIMM44, TNPO3, TOMM40L, TOMM7, TOMM70, TRAM1L1, TUSC5, VPS35, VPS36, VPS37A, VPS37B, VPS37C, VPS37D, VPS4A, VPS53, VPS54, VPS8, XPO4, ZFYVE16

GO term: intracellular protein transport
The directed movement of proteins in a cell, including the movement of proteins between specific compartments or structures within a cell, such as organelles of a eukaryotic cell.
Identifier: GO:0006886
Parent terms: is a protein transport; is a intracellular transport; part of intracellular protein localization
Child terms with annotated genes: protein import into nucleus (57); protein export from nucleus (19); protein targeting to vacuole (31); protein transport within lipid bilayer (3); protein transport to vacuole involved in ubiquitin-dependent protein catabolic process via the multivesicular body sorting pathway (4); protein import into peroxisome membrane (4); intracellular protein transmembrane transport (37); protein transport along microtubule (6); neurotransmitter receptor transport, postsynaptic endosome to lysosome (1); endosome to plasma membrane protein transport (10); alpha helical protein insertion into mitochondrial outer membrane (2)
